# TP53 32428506 ChIP-Seq Human Liver Heptoma

Organism: Homo sapiens
Source: Enrichr library ChEA 2022
Set type: target genes near binding peaks of a transcription factor in ChIP experiments
Resource: https://maayanlab.cloud/chea3/

Genes (584):
TTLL6, VPS51, IGFBP7, CENPU, IFNAR1, TRAF4, JRK, CDK5R1, GTF2A2, USP3, SKI, CARD8, ZNF79, CTNNA1, CDK17, ANKRD65, EPS8, YIPF4, RNF224, FLT3LG, E2F6, RPS9, EIF4G3, RBBP5, NMI,
SH2B1, CWC27, SMARCE1, HNRNPUL1, ASAH2B, TET1, HSF2BP, MORN1, APH1B, SNRPD3, SFN, ZNF24, HSPD1, ATG14, MRPL51, BRWD1, E2F3, TANC1, ZBTB7B, TFAM, RPL27, PDSS1, FRA10AC1, DDHD1, DMTN,
RABGGTA, PKM, LYRM9, HLTF, PLK3, ANXA7, RCOR1, FXYD2, BCKDHA, MDM2, TMEM106C, DCAF17, TMEM245, LTBP2, CAP2, ZNF841, NUPR1, SSRP1, UBE2D2, DNPH1, MRPS5, AKT1S1, TRIAP1, LRP12, PAIP1,
CACFD1, ASTN2, DYRK1A, VDAC1, SERTAD1, ZCCHC3, AKAP1, LIMS1, NEK9, NME3, SETD1A, TTLL12, CIPC, TGFB1, CDKN1A, ZKSCAN4, RRM2B, MRPS23, SENP1, NDST2, STAG1, SBF1, ATXN2, NDUFS7, KEAP1,
MOGS, GNB2, ASCC3, CAPG, RAP2B, HIP1, ANKRD40, UNC13D, ICAM4, GFM1, TMEM33, ZSCAN10, CD47, ZKSCAN3, EIF3D, LHB, TMEM87B, HECTD1, CNIH1, TONSL, LSG1, EIF4G2, GTF3C3, ACTA2, LRP6,
CCDC77, RPL4, TPRA1, PIGM, CRLF3, CHFR, U2AF2, RASAL2, SEMA4B, MAD2L2, ANKRD33B, PPP1R37, EDA2R, BEND3, INTS1, DNAJC16, PRKAB2, SRA1, ZBTB45, AXL, DCP1B, TGS1, KLF4, CIB2, GDF15,
REV3L, ZNF639, ZNF208, PDCD2, ZNF774, ZNF558, PSMF1, BBC3, OGDHL, TTC23L, USP42, OTUD7B, AP5S1, RDH13, CDK9, TFAP4, SMPD2, G2E3, MAPK1IP1L, POLR2A, BLOC1S2, RPL37, CCNG1, ZC3H15, SLC39A13,
INO80C, FAM171A2, TNFRSF10D, FAN1, STAT6, SNRPD2, GBE1, DNAJC25-GNG10, SNX8, MTERF4, TTC14, FDXR, PPCDC, UBC, APP, FBXW7, EXD3, GABRE, MRPL44, FOS, STRADB, UBE2I, GTF2H4, HELZ, YTHDF1,
RBCK1, ROM1, URI1, ZMIZ2, CCDC97, PRKAB1, STPG1, ECHS1, NRF1, NPR3, METTL25, SLC44A1, SMYD2, DDX59, POLM, LRRC57, CSRNP2, TMEM177, DTWD2, ESYT2, SHARPIN, NAA25, SLC33A2, BRMS1L, GALE,
DMTF1, PIK3R3, PCNA, ATL2, RPL31, UBE2J1, DPP8, SRSF5, ZNF346, CENPP, AK3, PHIP, ST3GAL3, INPP5B, SMARCD2, FBXO22, PPM1D, NAB2, FBXO21, ESCO1, D2HGDH, RAB40C, TRERF1, WDR90, SMG1,
ARMC5, AUP1, SFXN5, IER3, EXD2, B3GALNT1, TIMM10, UGT2B7, UBTD2, HMGCR, FAAP20, MTF2, CAPS2, ELP2, GOLGA3, IPO4, RANBP9, KIAA0586, COQ2, CEL, DHRS3, WASL, FAAP24, OSBPL1A, EPS15,
RBM14, GNAI1, DESI2, SIRPA, SERINC5, NUDT18, SCRIB, SLC33A1, NLE1, INPP5E, KMT2A, DPAGT1, SFSWAP, PPIB, GMCL1, PRDM1, ZNF260, PIP4K2B, KRTAP10-6, UQCRH, MED30, HAUS8, GNA11, RHBDD2, ECI1,
MAN2C1, RPS26, LRRC37A3, PRR7, ATF3, MTCL2, STARD7, SUMO2, GPC1, ZNF783, HOMER1, SLC2A9, DGKZ, PHKA2, INO80, UBE2E3, SLC35A3, ARHGEF1, ARHGAP27, TAF15, CLTC, TRIB3, KLHL12, OGFOD3, HERC5,
GPRC5A, KIFC1, STAT1, ZNF420, BPTF, C3, MICALL2, PHLDA3, ALDOA, PI4KA, RARG, TLR3, DDX46, AK4, MED12L, MARCHF1, SAC3D1, RPS27L, GEMIN7, ZER1, CHERP, CPLX2, RAD17, ZKSCAN2, FAAH,
KMT5B, CALM1, CALM2, CEP192, RNF24, PANK1, ZBED11, FZD1, TRIP4, COPS7A, TCF3, SMAD6, ZMPSTE24, PCBP2, TMEM68, TM9SF1, PAXBP1, TOR2A, ACBD5, EPHB3, BOLA1, WTAP, FLCN, HES6, ZDHHC23,
POLQ, NEK2, RAB43, SIGLEC14, TOR1A, ATAD2, DCUN1D1, MARCKSL1, PDE4A, DNAJB2, RSAD1, CDC14B, CHMP3, TRPC4AP, VPS29, TIGAR, MSGN1, BAZ1B, AEN, HDHD2, PRRC2A, ZFAND6, BAX, ZNF775, NCBP1,
PRSS27, TMBIM4, CEACAM5, ULK3, PAFAH1B2, RPF1, GPN3, HACE1, DYRK3, NUTF2, PPIC, C1S, SLC25A45, SNX5, SESN1, GALK2, RSPH3, DSTYK, ARAP3, NMB, SOD1, GTF2A1, TIGD1, ACBD4, RNF144B,
TOB2, RPN1, DDB2, PSME3, IVD, RAD23A, SLA2, CTPS1, NUCKS1, DFFA, ARHGEF12, PMAIP1, PHACTR4, LMAN2, ZZZ3, PLEKHG3, GPR39, BRPF1, CDCA7L, NUDCD3, POM121L2, TMEM65, PANK3, ZC3H7A, RCBTB1,
RCOR3, ZFP62, RPN2, PRKCI, ZNF524, YBEY, ZXDC, SMIM15, NEURL1B, GRK6, YEATS2, PPP4R3A, WDR36, TSEN15, ACAP3, FKBP3, CSTF2T, IFT56, MTFR1, VPS37D, DRAP1, FZD2, PWP1, PSMD1, ANAPC2,
ING3, RGL2, LMTK2, ANAPC13, TNFRSF10A, MEMO1, USP30, CCDC30, PDE4C, TOP3B, AIG1, DCP1A, ERMARD, XPC, GPX1, PSMD3, TMEM18, KCNN4, IRF8, SENP7, IL34, ZSCAN25, CCDC88A, RIN1, MTR,
RBL1, EFCAB10, USP25, POLH, FCHO2, RPS14, NME1-NME2, PARD6B, CHCHD2, RHOT2, RPL7A, TBL1XR1, TPD52L2, GNPTG, SMIM8, NFYC, MIA3, ZBTB40, LLGL2, SNRPB2, SCAND1, LRP1, KCNK5, FAM110A, CDK5RAP1,
MAPK8IP3, CDC25B, METTL9, GPR146, S100PBP, DUSP23, ZFAT, EI24, KIAA0319L, OTUB2, ZNF76, EXOC2, SLC25A10, CYFIP2, RBM38, VPS28, CAPNS1, CCAR2, S100A2, KANSL3, E2F7, ARHGEF11, TANK, SND1, ZNF302,
POLR3B, EPHB6, FANCI, SPRED1, NCOR2, CABIN1, ZNF148, CCNY, TP53INP1, FXN, SRSF8, SYT5, ATOH7, DPY19L4, HEPHL1, TPK1, CAPN11, AGK, CASC3, TPM4, NKAIN4, LCE1E, IKBIP, INF2, EMILIN1,
TADA2A, HMGXB4, POU3F1, SSBP2, P3H4, PACS2, THEM4, MCM7, RTTN

Study: PMID:32428506
